Adrenergic receptor beta-2 (ADRB2)
Therapeutic Target Database, successful target

Gene: ADRB2
Synonyms: Beta-2 adrenoreceptor; Beta-2 adrenoceptor; Beta-2 adrenergic receptor; B2AR; ADRB2R
Class: GPCR rhodopsin
Function: The beta-2-adrenergic receptor binds epinephrine with an approximately 30-fold greater affinity than it does norepinephrine. Beta-adrenergic receptors mediate the catecholamine-induced activation of adenylate cyclase through the action of G proteins.

Drugs by highest clinical status
Approved: Ritodrine (modulator); Metaproterenol Sulfate (modulator); Levalbuterol (antagonist); Indacaterol (agonist); Formoterol (agonist); Olodaterol (modulator); Fenoterol (agonist); Bambuterol (agonist); Isoetharine (modulator); Arformoterol (agonist); GW642444 (agonist); Salbutamol (agonist); Vilanterol (modulator); Salmeterol (agonist); Terbutaline (agonist); Pirbuterol (agonist); Clenbuterol (agonist); Procaterol (agonist); Isoproterenol (modulator)
Phase 3: ICI 118,551 (antagonist); QVA-149 (agonist); GSK642444 (agonist); PT005 (agonist)
Phase 2/3: BUCINDOLOL (modulator)
Phase 2: APD-209 (agonist); THRX-198321 (modulator); R-salbutamol sulphate (agonist); Carmoterol (agonist); GSK961081 (modulator); LAS 100977 (agonist); AZD-3199 (agonist); TA-2005 (agonist); MN-221 (agonist); AZD-2115 (agonist)
Phase 1: KUL-7211 (modulator); L-796568 (inhibitor)
Discontinued in Preregistration: Meluadrine (modulator)
Discontinued in Phase 3: Broxaterol (modulator); Sibenadet (modulator)
Discontinued in Phase 2: Milveterol (agonist); Milveterol+Fluticasone (agonist); PF-610355 (agonist); Picumeterol (agonist); GSK159802 (agonist); GSK-159797 (agonist)
Terminated: RP-58802B (modulator); AR-C-89855 (agonist); DPI-201-106 (inhibitor); L-755507 (inhibitor)
Investigative: Butoxamine (antagonist); 2-fluoronorepinehprine (inhibitor); D 2343 (agonist); GNF-PF-1694 (inhibitor); (S,R)-(+)-fenoterol (inhibitor); (R,S)-(-)-fenoterol (inhibitor); (R,R)-(-)-fenoterol (inhibitor); Dichloroisoproterenol (inhibitor); [3H]CGP12177 (inhibitor); 1-(2-isopropylphenoxy)-3-morpholinopropan-2-ol (inhibitor); 1-(2-allylphenoxy)-3-morpholinopropan-2-ol (inhibitor)
